Organism: Homo sapiens
Source: ChEA3 tissue library, lung
Content: genes co-expressed with the factor in samples of this tissue

Co-expressed genes (300):
ZNF865, SH3GLB2, CNOT3, SH2B1, EPS8L2, CAMSAP3, PPP1R16A, FBRSL1, EPS8L1, PTOV1, PIGQ, MED25, KIFC2, ZFTRAF1, IRF3, SLC29A2, BICDL2, RGL3, SSH3, NAT14, GIPC1, REPIN1, FBRS, PLEKHH3, ZMIZ2,
PALM3, SYMPK, TMEM54, TBC1D3L, TMC4, ZNF787, UBALD1, ARRDC1, OBSL1, EPN1, ATXN2L, PRR12, ANAPC2, NHSL3, SCAF1, LENG8, TNK2, CCDC120, PKN1, KMT5C, RUSF1, RPL28, CTXN1, FOXP4, TMEM238,
ARHGAP39, NPDC1, TBC1D10B, BTBD2, LMTK3, LSR, PRSS22, PICK1, SLC25A29, PCED1A, FBXL19, PPP1R26, HID1, RHPN1, MYH14, BAG6, C8orf82, HEXD, BAHCC1, OSBPL7, INO80E, PPP1R12C, ELMO3, KAT2A, CLCN7,
SLC25A23, TMEM94, RNF44, ZNF316, ESRRA, LTBP3, SLC38A10, RASSF7, PPP1R13L, CHMP4B, ZNF205, AGRN, MBD6, PLXNB1, CNOT12, ZNF768, ZNF784, ZNF358, CORO1B, SLC25A10, TBC1D17, CHKA, RAB11FIP3, PCNX3, MGRN1,
CACFD1, LRRC45, CDC42BPG, ANO8, HIP1R, SLC2A4RG, MACROD1, TMEM184B, LLGL2, STK25, SCRIB, MAZ, TSC2, SNRNP70, NOXA1, TJP3, DNAJB2, PPP6R1, ARHGEF16, SCAMP4, MGAT4B, BAIAP2, MIB2, TMEM259, LAMA5,
AXIN1, MST1R, PABPC1L, DMPK, FAAP100, PCSK4, KRT7, MLLT1, NR2F6, MMP15, SACK1H, EVPL, GOLGA2P7, VGLL1, LMNTD2, AGAP3, HSF1, RP5-1187M17.10, ISOC2, SREBF2, SELENOO, SRMS, ABHD16B, ZBTB12, RP4-740C4.5,
MEN1, RP1-4G17.5, CYB561, TRAF4, PATZ1, ATN1, FASTK, PPDPF, CEP170B, RAB40C, RAB17, PRR36, NCOR2, CYTH2, WDR6, JUP, DBNDD1, CEP131, RXRB, FKBP8, VPS51, CFAP410, EXOC3, TPRN, GLI4,
RAI1, TMEM184A, RABL6, WDR90, CAPN15, ULK1, RNF224, HDAC10, HDAC7, TRIM11, FSCN2, CTDNEP1, GAK, MROH6, GET4, TAF1C, RBBP8NL, MTA1, TMUB1, CHERP, GIGYF1, MAP3K11, YJEFN3, EME2, STK11,
EVPLL, TELO2, GLIS2, PKP3, CDC42EP1, MROH1, RAB25, U2AF2, SLC34A3, TMEM86B, CLASRP, SF1, SLC4A2, CNKSR1, LSM14B, ARVCF, ANKS6, MAPK8IP3, ZNF692, TSPAN15, VEGFB, RFNG, POLRMT, DUS1L, CPSF1,
MBOAT7, PABPN1, TNRC18, LEMD2, EHMT2, CAPN1, NELFB, FIZ1, RFX1, GNB2, RPL8, TJAP1, PLA2G6, CDK10, FUS, TAOK2, ARFGAP1, THEM6, ZDHHC8, AP3D1, SOX12, PRR22, UPF1, GPAA1, SGSM2,
DRC4, PCGF2, PAK4, IFT140, SF3A2, MSH5-SAPCD1, MAPRE3, PRR15, PELP1, ANXA11, MLST8, PRRG2, CUEDC1, BCAM, RHOT2, HDAC11, UBQLN4, AMN, STUB1, FLYWCH1, HNRNPUL2-BSCL2, WNK2, SLC12A9, CSNK1D, NPEPL1,
RP11-2C24.9, TPCN1, CACNG6, PWWP2B, GLB1L2, UBXN6, ADGRL1, NUMA1, SLC16A8, SLC33A2, STPG3, ZNF862, AC012314.1, AC012314.2, AC012314.3, AC012314.4, AC012314.5, AC012314.6, MZF1, WIZ, ADCY6, DVL1, PHETA1, CDK5RAP3, BOK

Transcription factor: ZNF444 (zinc finger protein 444)
